Gene list: fk506
Species: Homo sapiens
Database: Harmonizome dataset GeneRIF Biological Term Annotations
Set type: biological term
Association: gene-biological term associations from literature-supported statements describing functions of genes
Measurement: association by literature curation

Genes (17):
ABCB1, CFTR, COL1A2, CRK, CYP3A4, CYP3A5, FKBP1A, FKBP1B, FKBP2, FKBP8, HIF1A, IL2, KLRD1, PPIA, RYR2, SNCA, TGFB1
